Phenotype: protein secretion: absent
Species: Saccharomyces cerevisiae S288C
Database: Saccharomyces Genome Database phenotype annotations
Description: Transport of proteins out of the cell by fusion of a membrane-bounded vesicle containing the proteins by fusion of the vesicle with the plasma membrane.

Genes whose perturbation gives this phenotype (22):
- BUG1 (Bug1p): null, classical genetics, starvation conditions PMID:20156967
- SEC4 (Rab family GTPase SEC4): conditional, classical genetics, elevated temperature (37°C), >80% block in secretion of invertase within 5 min of the temperature shift, and is 100% blocked by 1 PMID:3552249
- GRH1 (Grh1p): null, classical genetics, starvation conditions PMID:20156967
- TRS130 (transport protein particle complex II subunit TRS130): conditional, classical genetics, elevated temperature (37°C), intracellular accumulation of incompletely glycosylated forms PMID:11239471; conditional, classical genetics, elevated temperature (37°C), cellular secretion block, assayed by pulse chase PMID:16314430
- SSO1 (syntaxin): null, classical genetics, starvation conditions PMID:20156967
- ATG5 (Atg5p): null, classical genetics, starvation conditions PMID:20156967
- KEX2 (kexin KEX2): null, classical genetics, Strains that are alpha mating-type and kex2 null fail to secrete the pheromone alpha-factor or to re PMID:778853
- ATG7 (Atg7p): null, classical genetics, starvation conditions PMID:20156967
- STP22 (ubiquitin-binding ESCRT-I subunit protein STP22): null, classical genetics, starvation conditions PMID:20156967
- TLG2 (t-SNARE syntaxin TLG2): null, classical genetics, starvation conditions PMID:20156967
- SEC18 (AAA family ATPase SEC18): conditional, classical genetics, starvation conditions | elevated temperature (37°C) PMID:20156967
- BET5 (TRAPP subunit BET5): conditional, classical genetics, elevated temperature (37°C), accumulation of pro-alpha factor, a 26 kD ER precursor form, and a partially glycosylated ER form PMID:9611195; repressible, classical genetics, accumulation of pro-alpha factor, a 26 kD ER precursor form PMID:9611195
- VPS4 (AAA family ATPase VPS4): null, classical genetics, starvation conditions PMID:20156967
- TRS23 (TRAPP subunit TRS23): conditional, classical genetics, elevated temperature (39°C), severe block in protein secretion PMID:31794024
- YKT6 (palmitoyltransferase YKT6): conditional, classical genetics, permissive temperature (25°C), cells secrete the late Golgi P2 precursor form of CPY PMID:10591633
- ATG8 (ubiquitin-like protein ATG8): null, classical genetics, starvation conditions PMID:20156967
- SFT1 (Sft1p): conditional, classical genetics, elevated temperature (37°C), cells accumulate a form of CPY larger than the p1 ER glycosylated precursor but smaller than the lat PMID:7596416; conditional, classical genetics, elevated temperature (37°C), secretion of BiP (Kar2p) is reduced by >95% PMID:7596416; conditional, classical genetics, elevated temperature (37°C), secretion of invertase is blocked and cells accumulate alpha-(1->6)-mannose containing forms PMID:7596416
- ATG12 (Atg12p): null, classical genetics, starvation conditions PMID:20156967
- YPT6 (Rab family GTPase YPT6): null, classical genetics, starvation conditions PMID:20156967
- KAR2 (Hsp70 family ATPase KAR2): conditional, classical genetics PMID:2190988
- TRS120 (TRAPPII-specific subunit TRS120): conditional, classical genetics, elevated temperature (37°C), intracellular accumulation of incompletely glycosylated forms PMID:11239471
- STE24 (zinc metalloprotease): null, classical genetics, no secretion of α‐amylase with FET3 signal peptide PMID:36478443
